# Stx3

Organism: Mus musculus
Source: miEAA, miRTarBase mature

microRNAs (2):
mmu-let-7b-5p, mmu-miR-129-5p
